oxygen binding
Rattus norvegicus, Gene Ontology annotations

Binding to oxygen (O2).

Identifier: GO:0019825
Parent terms: is a small molecule binding
Aspect: molecular function
Evidence codes: IBA biological aspect of ancestor; IDA direct assay; IEA electronic annotation; ISO sequence orthology; ISS sequence or structural similarity; NAS non-traceable author statement; TAS traceable author statement

Genes annotated directly (10):
- Haao (3-hydroxyanthranilate 3,4-dioxygenase): enables, IDA PMID:9870556
- Th (tyrosine hydroxylase): enables, IDA PMID:19489646; IDA PMID:20025246
- Sod2 (superoxide dismutase 2): enables, IDA PMID:12107766; IDA PMID:15642720
- Ngb (neuroglobin): enables, IEA; ISS; IBA; ISO
- Cyp2b21 (cytochrome P450, family 2, subfamily b, polypeptide 21): enables, NAS PMID:11159754
- Hba-a3 (hemoglobin alpha, adult chain 3): contributes to, IDA PMID:6284505 | enables, IEA
- Cyp2a3 (cytochrome P450, family 2, subfamily a, polypeptide 3): enables, TAS PMID:12167220
- Mb (myoglobin): enables, IDA PMID:16430787; IEA
- Alb (albumin): contributes to, ISS; ISO
- Hbb-b1 (hemoglobin, beta adult major chain): contributes to, IDA PMID:242324 | enables, IEA; ISO

Genes annotated directly: enables, IEA (11):
Cyp2f4, Cyp2t1, ENSRNOG00000070249, Hba-a1, Hba-a2, Hbb-bs, Hbe1, Hbe2, Hbg1, Hbq1b, Hbz

Genes annotated directly: enables, IEA; ISO (5):
- Hbb-bt (hemoglobin, beta adult t chain)
- Cygb (cytoglobin)
- Hbbl1 (hemoglobin subunit beta like 1)
- Cbs (cystathionine beta synthase)
- Hbb-b2 (hemoglobin, beta adult minor chain)
